# SCH

Organism: Homo sapiens
Source: Enrichr library DepMap WG CRISPR Screens Sanger CellLines 2019
Set type: genes whose CRISPR knockout reduces the fitness of a cancer cell line
Resource: https://depmap.org/

Genes (228):
MCMDC2 PRAMEF10 UBE2D2 SETD5 LUC7L2 EMC1 NXF1 CHD4 SYVN1 PHF8 DAZL ATP5F1C SKP2 IDI1 SLIRP-OT1 PRKAG1 ELF2 GABPB1 FAM133B PPP3CB SLITRK2 SLC25A40 PCNP ZNF780A SPTLC2
SPTLC1 MORN2 CLXN ZNF431 ZNF484 BAG4 HIKESHI TCEAL1 MAPK8 PSME3 MITD1 BTAF1 CYP3A43 HSBP1L1 CCNB1 MRPL23 ZNF782 SAFB EML4 SYCP1 COX19 CCDC174 RAPGEF6 TAS2R39 SMG7
ATL2 COCH MIPOL1 ARL1 VCL ATP5MJ MGAT4A PI4KA UBE2H AFG1L DHODH BRS3 CIMAP3 DYNLL1 SURF6 ALG13 MIX23 TMEFF2 FERRY3 CNBP MRPS11 UBE2N ICE2 CDK2 MAPKAP1
RPL29 FEZ1 UGT1A5 MCPH1 ELMOD1 DENND1C IFNA4 NR6A1 NAP1L1 USP46 TAS2R46 SLC25A33 DEFB125 GKAP1 VN1R1 LRRC28 GPR22 PGM2L1 VGLL3 RAB11A MBD3L3 FAM220A SCAF1 ODF1 RGS13
APIP USP7 PTPN1 ACO2 SMIM20 NME2 BARD1 SELENOK ARAP2 KRTAP9-2 MCL1 NMT1 TFAP2C CFAP47 GMNN SOCS5 NEK5 MRPS5 SPIC DTWD1 NCK1 TIMM23 PPP1R15B PFDN1 PLA2G7
ZNF267 CDK12 DDX50 MRPL11 ZNF593 DAP ELP2 NRDC GPALPP1 ZNF354A ARL14EPL NCKAP5L UROD ZNF222 SGCD LCN8 ATL1 FAM133A ERVV-2 HSP90B1 FCER1A METAP1 MPPE1 ARHGAP11A STX5
AMY2B RNF24 ZNF69 MAP2K4 MSL1 DIS3L2 EXTL2 ERLN UQCR11 CCNB2 RCOR1 NDUFAF1 KRTAP5-7 IQCB1 MRPL48 RALGPS1 PANK1 MAP1LC3B EXOSC1 TBK1 MRE11 LMO7DN RWDD4 ITGAV HMGN4
NUP42 NDUFB10 CACNG3 TMEM184C PARL TOMM20 BOLA3 LEKR1 SUGT1 RANBP2 CDC25A GALK2 ME1 DNAJB6 PSG2 ENAH PSMC5 ZNF501 KRT1 AKR1C2 KPNA4 ZMYM1 RNF168 NMI ZNF443
STXBP3 NDUFA11 CRTAM DEFB103A HAPSTR1 CETN2 NANP DERL1 WARS2 TCEAL7 KCTD9 ZNF212 PHGR1 UCHL5 VDAC2 CMA1 YWHAE NOA1 KIAA1143 ACAP2 PPP6R3 OLA1 CENATAC ALKBH4 RTEL1
DEFB129 MLST8 LRRC37B
